# nuclear transport

Organism: Drosophila melanogaster
Source: Gene Ontology annotations
Aspect: biological process
Evidence codes: IEA electronic annotation

The directed movement of substances into, out of, or within the nucleus.

Genes annotated directly (1):
- Ranbp16 (Ranbp16): involved in, IEA

Further genes annotated to more specific terms (125):
thoc5 Ranbp21 Ipo9 cdm Nup43 e(y)2b Cbp20 Sec13 Nup62 SF2 CG11123 Apl FAM21 CG6961 Nup153 Nup107 Nxt1 LTV1 Ran Nup214 CG43711 Clbn Kap-alpha3 Nup37 SWIP
xmas Gle1 Vhl Ns2 tex Cse1 Phax Nup58 Sgf11 Strump RanGAP Tnpo-SR Nup93-1 CG42390 Hel25E tho2 Cbp80 emb Nxf3 Nup93-2 Nup160 Nup54 Nup358 CG10903 Arpc1
dsx-c73A wash Nup44A CG14712 sqd Pen eIF6 Nup188 Fs(2)Ket CG12782 Hpr1 Nup133 mago Ns3 tsu Nup50 Nup75 Nmd3 Aladin Karybeta3 Ntf-2r cpa CG9915 PCID2 CG10950
Mgtor RanBP3 Mapmodulin CCDC53 Moe thoc6 Snup Sem1 nxf2 Impbeta11 Rae1 CG10286 CG13926 aPKC Torsin edl CG8219 Hph sbr Nup98-96 Nup205 Ref1 Gp210 thoc7 Ntf-2
U2af50 ebo CG8149 Rcc1 Arp3 Ran-like Ref2 Elys CG18259 Kap-alpha1 Nup35 alphaKap4 Ndc1 Ripalpha Dbp80 Nup154 CG7907 msk mbo cpb e(y)2 ZC3H3 Tnpo Arts Mys45A

Identifier: GO:0051169
Synonyms: nucleus transport
Parent terms: is a intracellular transport
Child terms with annotated genes: nucleocytoplasmic transport (126)
